# PTK2B (protein tyrosine kinase 2 beta)

Organism: Homo sapiens
Source: KEA3, PhosphoSitePlus 2021 library
Content: substrates from PhosphoSitePlus

Substrates (10):
CTTN ID3 LAT NOS3 NPHP1 PTK2 PTK2B SNCA STIM1 TGFB1I1
